Organism: Saccharomyces cerevisiae S288C
Source: Gene Ontology annotations
Aspect: biological process
Evidence codes: IDA direct assay; IGI genetic interaction; IMP mutant phenotype

Genes annotated directly (3):
- UBP10 (ubiquitin-specific protease UBP10): involved in, IMP PMID:39294185
- MPH1 (3'-5' DNA helicase): involved in, IGI with DNA2 PMID:19181670
- MGS1 (ssDNA-dependent ATPase MGS1): involved in, IDA PMID:16251400

Further genes annotated to more specific terms (1):
CDC9

GO term: DNA replication, Okazaki fragment processing
The DNA metabolic process, occurring during lagging strand synthesis, by which RNA primers are removed from Okazaki fragments, the resulting gaps filled by DNA polymerization, and the ends ligated to form a continuous strand.
Identifier: GO:0033567
Parent terms: is a DNA metabolic process; part of lagging strand elongation
Child terms with annotated genes: Okazaki fragment processing involved in mitotic DNA replication (1)
